Regulator (lncRNA or gene): miR-34c-5p
Species: Homo sapiens
Database: LncTarD

Negatively regulated targets (1):
- CBR3-AS1 (CBR3 antisense RNA 1): Inflammatory bowel disease, sponge, intestinal epithelial barrier(+); PMID 28153728
